Organism: Schizosaccharomyces pombe
Source: PomBase single-locus phenotype annotations

Genes whose perturbation gives this phenotype (1):
- arp2 (ARP2/3 actin-organizing complex actin-related protein subunit Arp2): arp2-E316K (amino_acid_mutation, Knockdown, cell growth assay) PMID:10588653

Phenotype: decreased protein level in Arp2/3 complex
A cell phenotype observed in the vegetative growth phase of the life cycle in which the amount of a protein measured in the Arp2/3 protein complex is lower than normal.
Identifier: FYPO:0007453
Synonyms: decreased protein level in Arp2/3 complex during vegetative growth; decreased protein level in Arp2/3 protein complex; reduced protein level in Arp2/3 complex
Parent terms: is a abnormal protein complex composition
